PMC10319845-mmc5.xlsx-231 siE siRA siRB down-siRelA Down
Homo sapiens, Enrichr library Rummagene signatures

Study: PMC10319845
Set type: gene sets mined from supplementary tables of open-access papers
Resource: https://rummagene.com/

Labelled down (477):
MGAT1, DARS1, ITPR1, MAK16, SPTSSA, UBE2C, NABP1, BACH1, ILF2, FBXO28, ADRM1, NUDCD3, ROBO1, VAMP7, RNF24, LRRC42, POM121C, GBP1, AJUBA, ESCO2, ERCC2, RAB2B, CBL, CACUL1, POU2F2,
RAD18, PRMT3, NCLN, PRICKLE1, ASH2L, TNFAIP2, PLXNB2, DDIAS, ACTN1, ATAD3C, HBEGF, PHLDA2, GRHPR, SUSD5, TRMT10A, IGFBPL1, SPC24, FZD1, THOC3, ALDH6A1, TCF19, KLHL8, RAB11FIP2, FIGNL1, PABPC3,
PABPC1, NOB1, ENO1, ABCC4, VRK1, MCFD2, SSBP4, HSD17B10, RPL6, LUC7L2, RGMB, ENTR1, WDR41, NUP62, NONO, ATP2B1, BET1, RRBP1, YWHAB, OGFOD1, DDX3X, HK1, NAA11, UHRF1, RAB10,
ASB1, SERPINB9, UTP25, MIB1, EEF1AKMT3, MED1, FAM114A2, ARMC6, CLTB, FBXO45, ELK4, ALG9, FAF2, TAPBP, MRPS10, ZZEF1, CSTF2, SLC25A37, CWC15, DUSP14, ARHGAP26, CCDC190, B3GALNT1, TBCE, PSMC3,
GLRX2, VARS1, FTSJ1, NOG, ABITRAM, AKIRIN1, SLC25A5, GBP3, NPM3, RRP36, IGF2BP3, SSR3, LRP12, TTC19, TM9SF2, SETD7, HAPSTR1, EIF3J, NAB1, MAP2K3, RPL32, PGAM4, BTF3, PARP12, DCAF13,
GTF2H2, SLC16A3, SBDS, BPNT2, ELOVL5, RFX5, SLC20A1, PFDN4, GBP2, PRDX3, PSMB6, ALG14, RAB35, WDR5, SERP1, ARL5B, MGAT5, IER3, PPFIA4, MT1X, INPP5B, CARS1, PUS1, PLEKHM1, KIRREL1,
ASAH2, NOC2L, RNF38, CUL2, APBB1IP, FMNL1, SLC71A2, COMMD6, DHTKD1, USP10, MIGA1, PFDN2, FPGS, SENP5, RPN1, CNIH1, PPP1R12C, FADS3, GSS, PPP1R2P1, UHMK1, CAPZA1, GPR107, MORF4L2, TRIM28,
PYGO1, CCT2, RPL38, CCT5, VPS4A, DCXR, RAB22A, MTCH1, UAP1, COPS3, PNMA2, RBPJ, CD59, RUMY1, AP1M2, ZC3HAV1L, PCBP1, AASDHPPT, REEP3, RUMY2, DHX16, SCCPDH, DTX3L, GNA13, NUP85,
TNFRSF10B, PRP4K, BOP1, DUSP12, CLOCK, MEX3D, CYB5B, TAOK1, ARHGDIA, ARHGAP39, NCKAP1, P4HA1, ATAD3A, TRAF1, USP12, XRCC6, PLOD2, PLAU, TRIR, CKAP2L, FBXL12, ZFAND5, COMMD5, TTC9C, COX4I1,
CHUK, TTC33, FAM241A, CHIC2, SLC25A4, POLR2J2, UBAC2, STX6, PLSCR4, CORO1B, SEC62, CRK, MED27, DTL, ICMT, TMC7, NDUFA5, POFUT1, DNAJB9, BNIP3L, FKBP4, TNFAIP3, PTGES3, WWC2, CYB5A,
ERCC6L, DCTPP1, CAMK2N1, HYCC1, TUFM, POP7, GJB2, ARL6IP6, OAF, DDX39A, DENND6A, RNF126, NXT1, HGH1, PATL1, UBE2J2, FANCG, EPHA2, KLF16, APIP, PWP1, MAPKAPK2, EVI2B, TAF7, PARP1,
FAM174C, SELENOF, HECTD3, UBE2M, ZC3H7B, DLAT, PPP1R2, RABIF, TNFRSF10C, ABT1, HAX1, H3-5, PGAM1, TOB2, DCTN5, HERC3, KIAA2013, GFOD1, STAG2, EPS15, ADPGK, HIF1AN, DOK3, ELL, TNIP2,
TADA3, ADI1, PDCD2, SMC5, ZBTB10, POLR2J, MICU2, UTP6, HSBP1, TMX1, PLAUR, EZR, MBD2, LDLR, LACC1, CDK19, PPP1R3D, SMAP1, TM2D3, SLC39A14, ARPC2, ZHX1, NUDT19, SKAP2, DROSHA,
LAMB3, PTX3, ARPC4, CRKL, GTF2H2C, RUMY4, AOX1, DCLRE1B, AATF, POLR2J3, SDF2L1, NR1H2, SLC35F5, PSAT1, ANAPC7, CCDC124, BZW1, PAG1, NEXN, ALYREF, MBNL1, YOD1, FBL, CLK3, HYOU1,
NFKBIA, DNAAF5, PPA1, FAM167A, CLDN12, RSL1D1, RELA, TXNL4A, DNAJB6, MYLK, MRPL1, SUCLA2, ELL2, HSPA8, CHRNB1, CAV2, CD274, GPAT3, MRPL16, DIS3, EIF4EBP1, SEC14L1, H3-3A, ELOA, TSPAN5,
PPP1R2B, PAFAH1B2, DOLPP1, GSPT1, TOR1A, RGS10, CLPTM1L, PIM1, TFPI2, PROSER2, NBN, GTF2H2C_2, VHL, TRIM6, DPH7, BRK1, RFWD3, PPP1CC, SENP3, KLF2, CFL2, PYCR2, CDV3, CA13, GNPAT,
DR1, BEND7, FICD, SERPINE1, MT2A, FBXO32, KIFC3, ATAD3B, RPS2, PANK3, SRRT, TMED4, ALDH1B1, BASP1, ATP1B3, ARFRP1, POM121B, GFPT2, MARCKSL1, SPINDOC, PLA2G15, TUBA1C, PPIA, GMFB, EIF4A3,
POLD1, RMC1, LYRM4, G0S2, POLR3A, RUMY3, RRP15, LYSMD3, TACC1, WDR70, NFE2L3, ZBTB18, PGM2L1, CCDC137, CALHM3, ANKRD13A, CIAO2B, TNFSF15, HK2, SYNGR2, ZRANB2, SNRNP25, TCP1, ALDH9A1, TNFRSF10A,
ARHGEF2, PDXK, KCNJ14, PDLIM2, CTNNAL1, TRMT6, MTX2, CLIC1, ITPRIP, ATG4D, EIF3D, TUSC3, MAPKAPK3, POM121, MRPS5, TRIP10, LRR1, TNFRSF10D, LNPK, RPL31, HECA, SNRPA, HADH, SRPRB, LBH,
FOSL1, TMEM109
